SYT1 (Homo sapiens): relations recorded in curated interaction databases

SYT1 interacts with ARMC1 (IntAct/BioGRID) [PMID 26186194, 28514442, 33961781]; ATG16L1 (BioGRID) [PMID 22740627]; BLMH (BioGRID) [PMID 33961781]; BNIP2 (IntAct/BioGRID) [PMID 32296183]; BTN2A2 (IntAct/BioGRID) [PMID 32296183]; C6orf15 (BioGRID) [PMID 15466855]; CACNA1A (BioGRID/HPRD) [PMID 9303303]; CACNB3 (IntAct/HPRD) [PMID 16525042]; CACNB4 (IntAct/HPRD) [PMID 16525042]; CALM1 (BioGRID/HPRD) [PMID 8901523]; CALM2 (BioGRID/HPRD) [PMID 8901523]; CALM3 (BioGRID/HPRD) [PMID 8901523]; CBFB (IntAct) [PMID 20195357]; CD63 (BioGRID) [PMID 33961781]; CDCA8 (IntAct/BioGRID) [PMID 28514442, 33961781]; CHGA (BioGRID) [PMID 22740627]; COPS4 (IntAct) [PMID 21102408]; CPLX1 (HPRD) [PMID 7553862]; CREBBP (BioGRID) [PMID 32238831]; CSGALNACT2 (IntAct/BioGRID) [PMID 32296183]; CWC22 (IntAct/BioGRID) [PMID 28514442, 33961781]; CYB5B (IntAct/BioGRID) [PMID 32296183]; DGUOK (IntAct/BioGRID) [PMID 26186194, 28514442, 33961781]; DNAAF2 (IntAct/BioGRID) [PMID 26186194, 28514442, 33961781]; DNAJC5 (IntAct/BioGRID) [PMID 29997244].
SYT1 interacts with EIF2B2 (IntAct/BioGRID) [PMID 28514442, 33961781]; EIF2B3 (IntAct/BioGRID) [PMID 28514442, 33961781]; EIF2B4 (IntAct/BioGRID) [PMID 28514442, 33961781]; EIF2B5 (IntAct/BioGRID) [PMID 28514442, 33961781]; EPS15 (IntAct) [PMID 18200045]; FGF1 (BioGRID/HPRD) [PMID 11432880]; FMR1 (IntAct) [PMID 31413325]; GIMAP5 (IntAct/BioGRID) [PMID 32296183]; GIT1 (BioGRID) [PMID 31868085]; GOLM1 (IntAct/BioGRID/HPRD) [PMID 16169070]; GPM6A (BioGRID) [PMID 33961781]; HAX1 (IntAct/BioGRID) [PMID 26186194, 28514442, 33961781]; HMOX2 (IntAct/BioGRID) [PMID 32296183]; IDUA (IntAct) [PMID 27036734]; IKBKG (IntAct/BioGRID) [PMID 20098747]; IRF3 (HPRD) [PMID 16143103]; KCNE3 (BioGRID) [PMID 33961781]; KIR2DL2 (IntAct) [PMID 15603740]; LRP2 (IntAct/BioGRID) [PMID 28514442]; MAPT (IntAct) [PMID 35063084]; MCTS1 (BioGRID) [PMID 33961781]; MIP (IntAct/BioGRID) [PMID 32296183]; NAPA (HPRD) [PMID 7553862]; NAPB (IntAct/BioGRID) [PMID 32296183]; NEDD4 (BioGRID) [PMID 19953087].
SYT1 interacts with NR1H3 (HPRD) [PMID 16143103]; NR3C1 (HPRD) [PMID 16143103]; NRXN1 (HPRD) [PMID 11243866]; NTRK1 (BioGRID) [PMID 25921289]; NUFIP1 (IntAct/BioGRID) [PMID 26186194, 28514442, 33961781]; PCBD1 (IntAct) [PMID 20195357]; PGK2 (IntAct/BioGRID) [PMID 28514442, 33961781]; PITRM1 (HPRD) [PMID 11381094]; PPARG (HPRD) [PMID 16143103]; PRNP (IntAct/BioGRID) [PMID 29791485]; RAB27A (BioGRID) [PMID 22740627]; RAB33A (BioGRID) [PMID 22740627]; RACK1 (HPRD) [PMID 1326322]; RBM14 (BioGRID) [PMID 15919756]; RBM18 (BioGRID) [PMID 33961781]; RIMS1 (HPRD) [PMID 11438520]; RRP7A (IntAct/BioGRID) [PMID 28514442, 33961781]; S100A13 (BioGRID/HPRD) [PMID 9712836, 11432880, 12135982]; SDC2 (BioGRID) [PMID 33961781]; SIN3A (BioGRID) [PMID 15467731]; SMAD2 (IntAct/BioGRID) [PMID 20195357]; SNAP25 (IntAct/BioGRID/HPRD) [PMID 8999968, 10692432, 12062043, 22890573, 30610939]; STON2 (IntAct/BioGRID) [PMID 11381094, 11454741, 14726597, 18200045]; STX1A (BioGRID/HPRD) [PMID 7553862, 9010211, 10397765]; STX2 (BioGRID) [PMID 10397765].
SYT1 interacts with STX3 (BioGRID) [PMID 10397765]; STX4 (BioGRID) [PMID 10397765]; SV2B (BioGRID/HPRD) [PMID 15466855]; SV2C (BioGRID) [PMID 15466855]; SYNCRIP (BioGRID/HPRD) [PMID 10734137]; SYT2 (IntAct/BioGRID) [PMID 28514442, 33961781]; SYT4 (HPRD) [PMID 10397765]; SYT5 (IntAct/BioGRID) [PMID 26186194, 28514442, 33961781]; TFAP2A (HPRD) [PMID 8087843]; TFCP2 (IntAct) [PMID 20195357]; TMEM14C (IntAct/BioGRID) [PMID 32296183]; TMEM254 (IntAct/BioGRID) [PMID 32296183]; TMEM60 (IntAct/BioGRID) [PMID 32296183]; TNFRSF10C (BioGRID) [PMID 33961781]; TRIM67 (BioGRID) [PMID 36215168]; TSHR (IntAct/BioGRID) [PMID 28298427]; UBIAD1 (IntAct/BioGRID) [PMID 32296183]; UNC13B (HPRD) [PMID 8999968]; VAMP2 (BioGRID/HPRD) [PMID 8999968, 22890573]; VLDLR (IntAct/BioGRID) [PMID 28514442, 33961781]; ZDHHC17 (BIND/IntAct/HPRD) [PMID 15603740]; ZFPL1 (IntAct/BioGRID) [PMID 32296183].